Organism: Homo sapiens
Source: Harmonizome dataset GeneRIF Biological Term Annotations
Set type: biological term
Association: gene-biological term associations from literature-supported statements describing functions of genes
Measurement: association by literature curation

Genes (28):
LIN28A, BDNF, GRM3, MIRLET7A1, MAD1L1, MAD2L1, PIM1, TP53, TP63, CHUK, BNIP3, TNF, SOX2, ID2, NUP62, MECP2, AAAS, ATM, SOX10, TNFSF10, CD44, NKX2-2, NFKB1, SPINT1, APOBEC3A,
ASCL1, MIR210, EIF3A

Set: npcs
